Cell type: Macrophage, Ovary, Ovarian Cancer
Species: Homo sapiens
Database: CellMarker 2.0
Cell Ontology: CL:0000235
Papers: Immunogenomic profiling determines responses to combined PARP and PD-1 inhibition in ovarian cancer. Nature communications 2020 (PMID 32193378) | The lnc-CTSLP8 upregulates CTSL1 as a competitive endogenous RNA and promotes ovarian cancer metastasis. Journal of experimental & clinical cancer research : CR 2021 (PMID 33933142) | Oncostatin M Receptor-Targeted Antibodies Suppress STAT3 Signaling and Inhibit Ovarian Cancer Growth. Cancer research 2021 (PMID 34380633) | Single-cell RNA-seq highlights a specific carcinoembryonic cluster in ovarian cancer. Cell death & disease 2021 (PMID 34775482)
Tissue: Ovary
Condition: Ovarian Cancer

Marker genes (7):
- CD68 (CD68 molecule): experiment (PMID 34775482)
- ITGAM (integrin subunit alpha M): experiment (PMID 32193378)
- AIF1 (allograft inflammatory factor 1): reported as IBA1; experiment (PMID 32193378, 34380633)
- CD14 (CD14 molecule): experiment (PMID 33933142, 34380633, 34775482)
- CD74 (CD74 molecule): experiment (PMID 34775482)
- VSIG4 (V-set and immunoglobulin domain containing 4): experiment (PMID 34380633)
- CD163 (CD163 molecule): experiment (PMID 32193378, 34775482)
